Curated Gene Ontology annotations of one organism
Evidence codes: ISS sequence or structural similarity

mitochondrial inner membrane (cellular component, GO:0005743)
- COB (Cytochrome b): located in, ISS

Organism: Waltiozyma pijperi
